Organism: Homo sapiens
Source: Harmonizome dataset GeneSigDB Published Gene Signatures
Set type: PubMedID
Association: gene-PubMedID associations by PubMedID of publication reporting gene signature
Measurement: association by data aggregation

Genes (22):
- PDK3 (pyruvate dehydrogenase kinase 3)
- PFKP (phosphofructokinase, platelet)
- NOS1 (nitric oxide synthase 1)
- MCAM (melanoma cell adhesion molecule)
- PDK1 (pyruvate dehydrogenase kinase 1)
- TGFB2 (transforming growth factor beta 2)
- COX7A1 (cytochrome c oxidase subunit 7A1)
- CACNA1A (calcium voltage-gated channel subunit alpha1 A)
- FKBP5 (FKBP prolyl isomerase 5)
- PC (pyruvate carboxylase)
- COL4A2 (collagen type IV alpha 2 chain)
- PIK3C2A (phosphatidylinositol-4-phosphate 3-kinase catalytic subunit type 2 alpha)
- BCAR1 (BCAR1 scaffold protein, Cas family member)
- SOD2 (superoxide dismutase 2)
- TIMM9 (translocase of inner mitochondrial membrane 9)
- SNCA (synuclein alpha)
- CA8 (carbonic anhydrase 8 (inactive))
- COL4A1 (collagen type IV alpha 1 chain)
- ITPK1 (inositol-tetrakisphosphate 1-kinase)
- CCN2 (cellular communication network factor 2)
- IGF2BP1 (insulin like growth factor 2 mRNA binding protein 1)
- MAP3K1 (mitogen-activated protein kinase kinase kinase 1)

Gene list: 18272519-Table1
Study: PMID:18272519
Link: http://genesigdb.org/genesigdb/signaturedetail.jsp?signatureId=18272519-Table1
